blepharitis
Homo sapiens, Rat Genome Database disease ontology annotations

An eyelid disease that is characterized by often chronic inflammation of the eyelid, generally the part where eyelashes grow.

Identifier: DOID:9423
Synonyms: blepharitides
Parent terms: is a eyelid disease
Child terms with annotated genes: Meibomian Gland Dysfunction (1); meibomian cyst (1)
Evidence codes: IAGP association of genotype and phenotype; ISO sequence orthology

Genes annotated directly (6):
- ATP7A (ATPase copper transporting alpha): IAGP from ClinVar PMID:18414213
- GNAQ (G protein subunit alpha q): IAGP from ClinVar PMID:23656586
- MUC1 (mucin 1, cell surface associated): ISO PMID:10359313
- RYR1 (ryanodine receptor 1): IAGP from ClinVar PMID:25741868
- SNRNP200 (small nuclear ribonucleoprotein U5 subunit 200): IAGP from ClinVar
- STAT1 (signal transducer and activator of transcription 1): IAGP from ClinVar PMID:21714643

Further genes annotated to more specific terms (1):
- IL1RN (interleukin 1 receptor antagonist)
